Organism: Homo sapiens
Source: Enrichr library PheWeb 2019
Set type: genes mapped to variants associated with a trait
Resource: http://pheweb.sph.umich.edu/

Genes (11):
TSC22D2, CNTNAP2, RAPGEF2, RSPRY1, TMEM260, API5, CRYAA, ITPR3, PELI2, NAALADL2, AHR

Gene list: Hypoparathyroidism
